# carbohydrate utilization

Organism: Mus musculus
Source: Gene Ontology annotations
Aspect: biological process
Evidence codes: ISO sequence orthology

A series of processes that forms an integrated mechanism by which a cell or an organism detects the depletion of primary carbohydrate sources,usually glucose, and then activates genes to scavenge the last traces of the primary carbohydrate source and to transport and metabolize alternate carbohydrate sources. The utilization process begins when the cell or organism detects carbohydrate levels, includes the activation of genes whose products detect, transport or metabolize carbohydrates, and ends when the carbohydrate is incorporated into the cell or organism's metabolism.

Genes annotated directly (3):
- Sis (sucrase isomaltase): involved in, ISO
- Slc5a1 (solute carrier family 5 (sodium/glucose cotransporter), member 1): involved in, ISO
- Slc2a2 (solute carrier family 2 (facilitated glucose transporter), member 2): involved in, ISO

Identifier: GO:0009758
Parent terms: is a response to nutrient levels
